EMC2 (Saccharomyces cerevisiae): relations recorded in curated interaction databases

EMC2 interacts with EMC1 (IntAct) [PMID 25313861]; EMC3 (IntAct/BioGRID) [PMID 19325107, 25313861]; EMC4 (IntAct) [PMID 25313861]; EMC6 (IntAct) [PMID 25313861]; SSA1 (IntAct) [PMID 23217712].
EMC2 is in a complex with EMC1 (IntAct) [PMID 14681455, 19325107, 25313861]; EMC3 (IntAct) [PMID 14681455, 19325107, 25313861]; EMC4 (IntAct) [PMID 14681455, 19325107, 25313861]; EMC6 (IntAct) [PMID 14681455, 19325107, 25313861].